Organism: Homo sapiens
Source: GenCC gene-disease validity submissions

Genes (1):
- FKTN (fukutin): limited (autosomal recessive, Ambry Genetics); definitive (autosomal recessive, Natera)

Disease: dilated cardiomyopathy 1X
Identifier: MONDO:0012704
